Organism: Bos taurus
Source: Gene Ontology annotations
Aspect: molecular function
Evidence codes: IBA biological aspect of ancestor; IEA electronic annotation

Genes annotated directly (4):
- IPMK (inositol polyphosphate multikinase): enables, IBA
- ITPKA (inositol-trisphosphate 3-kinase A): enables, IEA
- ITPKB (inositol-trisphosphate 3-kinase B): enables, IEA
- ITPKC (inositol-trisphosphate 3-kinase C): enables, IEA

GO term: inositol-1,4,5-trisphosphate 3-kinase activity
Catalysis of the reaction: 1D-myo-inositol 1,4,5-trisphosphate + ATP = 1D-myo-inositol 1,3,4,5-tetrakisphosphate + ADP + H+.
Identifier: GO:0008440
Parent terms: is a inositol trisphosphate kinase activity
